# MP_INCREASED_MOTOR_NEURON_NUMBER

Organism: Mus musculus
Source: MSigDB 2026.2.Mm, Mammalian Phenotype Ontology

greater than the normal number of cells that innervate an effector (muscle or glandular) tissue and are responsible for transmission of motor impulses

Members (12):
- Slc18a3 (solute carrier family 18 (vesicular monoamine), member 3)
- Mbd4 (methyl-CpG binding domain protein 4)
- Chat (choline O-acetyltransferase)
- Chrng (cholinergic receptor, nicotinic, gamma polypeptide)
- Ift122 (intraflagellar transport 122)
- Dll1 (delta like canonical Notch ligand 1)
- Chrna1 (cholinergic receptor nicotinic alpha 1 subunit)
- Nkx2-9 (NK2 homeobox 9)
- Gphn (gephyrin)
- Bax (BCL2-associated X protein)
- Unc5a (unc-5 netrin receptor A)
- Nkx2-2 (NK2 homeobox 2)

Exact source: MP:0005192
